Organism: Homo sapiens
Source: Harmonizome dataset GO Biological Process Annotations 2023
Set type: biological process
Association: gene-biological process associations from curated gene annotations
Measurement: association by literature curation

Genes (2029):
ZNF649, POU3F4, FOXK2, LHX3, FOXF2, SERPINF2, ZSCAN29, BRPF1, ERG, GRIN1, ZNF382, SETD4, IL6, CD81, JUP, KLRG1, MLLT6, ZBTB34, YY2, ZBTB35, FOXJ1, FBXL19, KLF17, FOXF1, SUFU,
RFXANK, NOTCH1, LOC390937, CTNNB1, ZNF75CP, ZNF705D, ZNF596, SPDEF, E2F7, MBD3L4, ZNF133, IGBP1, MRPL36, IRF5, VENTX, GTF2A1, IRF8, WBP2, USP2, DUX4L3, PHF6, ZNF672, NEUROG3, INSL3, REL,
NTN1, ZNF644, BCL11A, NR2C2, ZNF20, ZNF232, CCDC106, FOXJ3, ZFHX3, ZBTB26, ING1, FOXQ1, NFATC3, TSHZ3, ARID2, ZNF438, ZFHX4, MACROH2A2, GTF2F2, BACH2, MAGED4, PPID, MICAL2, CSRNP2, ZNF142,
MAPRE3, ZNF75A, EDNRB, POU2F2, TEAD3, DUX4L1, ZBTB6, ZSCAN22, UBA2, NEUROD4, BORCS8-MEF2B, STXBP2, VEZF1, PPP1R12A, ZNF572, CRYM, CREB3L1, ZSCAN26, DHX36, KCNIP3, BRWD3, HOXB8, E2F8, CREB5, TRAK1,
HMGB2, DUXA, TNFRSF1A, SLC11A1, BMPR1A, SKOR1, VGLL2, NR1D2, RPRD1B, ZBED3, PRDM1, EIF5A, NKX2-2, PLAG1, SPAG8, CYTL1, NKX6-2, FIZ1, ZNF322, ZNF501, PRDM6, CDK4, MOSPD1, WWC3, IRX1,
CRTC3, METTL23, IL26, SALL3, ZBTB46, ST18, CREBRF, BHLHA15, NFKB2, TLX3, HIF1A, TNIP3, NR1I3, SIM1, DRGX, YY1, BMAL1, NEUROD2, ASCL3, ASCL2, MED21, PTCH1, TLR4, CGA, NPAT,
EAF2, CDK13, ANHX, TBX1, TBX18, PHF10, ADRA2A, PPP3R1, CAMK2D, ZSCAN31, RNASEL, CREB1, H1-5, ZNF705A, CDK12, ZNF696, CSRP3, ZNF691, TBX19, CASZ1, SP9, NOG, DR1, NANOGP8, REPIN1,
ZSCAN2, ZSCAN9, ZBTB38, ZNF609, SHOX2, USP16, ELF1, BMP2, NFIX, ZNF555, ESR1, DBP, HOXB4, FOXR1, EZH1, PAX7, PPARD, LHX9, ZNF579, LEO1, LYAR, ZHX3, HIRA, BCL9L, SLC2A4RG,
PTMA, ZNF557, WWOX, RITA1, PRDM5, NKX2-1, KMT2D, FRK, TBL1XR1, MAGEB4, ZSCAN32, GLYR1, ZNF215, SMARCC1, PPM1A, ZNF165, DLX4, HTATIP2, CDKN2AIP, HIVEP2, CHD4, ANKRD2, ELOC, ENO1, ETV3L,
TBX10, NR3C1, LCOR, BRD8, MUC1, AZF1, MAMLD1, MAGEE2, CREB3L3, THAP3, KAT5, FSHB, IFNB1, AKIRIN1, GALR3, IRX4, ZNF582, THRAP3, HAND2, MED18, NEUROD6, ZBTB10, LCORL, CRY2, ZNF787,
HSBP1, PHF14, TSHZ2, ZNF613, UBE2E1, DNMT3B, PRKD1, PIK3R1, ZNF366, HMBOX1, MACROH2A1, TPR, IFNG, INSM2, PPP3CA, FLCN, HOXA10, PSMC3, BMP6, ZBTB20, KMT2A, MAGEB6, RFXAP, DNMT3L, EHMT1,
TSHZ1, ZNF404, CBX7, ZNF304, BUD31, HSF4, ATXN7L3, ERF, LIN9, FOXL2, NSD1, NR2E3, CIC, ZBTB39, GALR2, ZSCAN25, MIER1, RBBP8, TGFB1, SHH, MAGEB2, MAGEB16, TRIAP1, CBX6, GATA5,
TRRAP, UHRF1, BHLHE22, PROP1, RIPK2, NDN, NEUROD1, CAMTA1, NR2F6, KLF8, NCK2, ELK1, POU3F3, BCLAF1, EFNA1, YEATS2, TCF7L2, MBIP, HMGB4, ACTL6B, ADCYAP1, MAGEA2, WNT8A, ZNF177, SOX4,
HES3, URI1, ZBTB45, KMT5A, TCF25, MAGEA9, PHF21A, RPS6KA1, DMRTA1, FOXD4L5, GPER1, SFRP2, ZFP91, ARGFX, ACTR2, HOXA1, ZBTB32, GRHL3, CTCF, CRK, OSM, LMX1B, FOXC1, PAX5, WAS,
ZNF446, H2AZ1, JMJD1C, PITX1, CCNQ, SNW1, GTF2H2C, IRF7, MSC, GDF2, MITF, HES4, HAMP, SRCAP, HOXA13, CHCHD2, DACH1, MYBL1, ATF1, MAGEA8, HIVEP1, SAP18, ZMYM5, TCF15, ZNF202,
GMEB1, SETSIP, TP63, HNF4G, KANK2, PLK1, ID2, HOXA9, BARHL1, WWP2, RARG, MIXL1, ATF7, IRF3, SINHCAF, NPM1, MIDEAS, CAMK1, ZNF550, MAGEB5, DPF3, PCGF6, ZNF566, STAT4, TBX15,
PAX9, ZNF148, BRMS1L, HMGB1, SHOX, NHLH1, MYCN, PAX2, E2F4, CHD8, PRDM4, MEOX1, ZNF536, FOXD4, EPAS1, NTN3, PITX3, DMRT3, LHX8, NFIB, SUPT20HL2, PIAS4, NKX6-1, ZNF641, TRERF1,
SMAD6, GTF2F1, ELP3, HOXC5, UTF1, LDB2, SIRT1, GLIS2, BCL6, ZBTB7A, SATB1, ZNF383, MTA2, SETD3, ASXL2, NR1I2, NFATC1, GMEB2, HDGF, NFATC2IP, HAND1, ZBED6, CIITA, NFX1, ASCL4,
OTP, ZNF143, MBD3, RUVBL2, GFI1, ISL1, HNF1A, TBX21, MSX1, ZNF785, TTC21B, HIVEP3, DLX2, STAT3, PHB1, DBX2, CDX2, PDX1, NKX1-2, FEZF1, ZNF627, ZKSCAN3, SQSTM1, JADE2, HCFC1,
ZNF780B, TWIST1, FOSL2, KMT2C, ABL1, CC2D1A, PBRM1, SUB1, DEAF1, RNF4, PCGF5, ZNF554, PIAS3, KDM7A, LOC105371346, HSPA1A, PROX1, ZNF564, TEAD1, ELF4, TGIF2, ATOH8, PER2, ZNF443, ZC3H12A,
DUX4L7, E2F6, MEF2A, ELK3, NR2F1, ZNF518A, TBK1, SENP1, BATF3, MBD3L3, NFYB, MSX2, ZFY, IL18, PHOX2A, LILRB1, ESRRA, ZNF213, MED29, MYCLP1, SOX30, FOXO3B, PELP1, PPARA, ZNF358,
AEBP1, CCNT2, OXSR1, DNAJB1, CCND1, MAPK3, ZNF25, IKBKG, SP7, ZNF440, SF3B3, DDX17, MRGBP, ATF4, ZNF764, THAP7, AGO2, ZNF891, SFTPC, MCRS1, MBD3L1, BRD7, BAZ1B, TBX20, ZNF345,
DVL2, TBX2, IKZF3, SMARCD3, PHF20L1, MYOZ2, SS18L1, ZBTB41, MESP2, ALX1, NSMCE3, DRAP1, HDX, DMAP1, MIR9-1HG, ETV4, SIN3B, NKX2-8, DHX9, JUN, CDK2AP1, BMP4, TCF21, HLTF, MED16,
MET, ZNF669, ZNF524, MLIP, NR0B1, SIX2, BCL7C, ZNF441, HES5, ARID5A, ZNF268, ZNF662, RFX6, SUV39H2, CCNA2, MORC3, MED19, KLF15, E2F2, UBE2I, NUPR2, FOXL3-OT1, MAML1, DNAJB4, CHD3,
GZF1, BARHL2, THAP1, BCL2L12, CD40, GLIS3, SOX6, TLE5, NACC2, TAF10, FOXE1, TLR3, RTRAF, STAT5B, LHX1, KAT2B, ZNF556, KLF6, C1QBP, RHOQ, FOXN4, DUSP26, RGCC, LPIN1, DNAJA3,
SOX1, HOXB13, RIPPLY2, HEXIM1, INSL6, SALL4, KLF13, CBFB, ZNF750, NCOA6, ARID1A, MCIDAS, RARB, MDM4, TRIM37, PID1, ZNF439, ZMIZ2, TET3, TGIF2LY, IRF2BP2, ZBTB17, TFCP2, GTF2H2, SIX4,
GARS1, MESP1, MBD3L2, NOS1, IGF1, TNKS, NR6A1, ATXN7, HMX1, SMARCD2, ARID4A, PAX8, ZNF79, ZNF134, IRF9, LMX1A, FOXL1, SMARCA4, EGFR, GATAD2B, GFI1B, SETX, ZNF71, PPARGC1A, MYCL,
AURKB, ZNF614, ONECUT2, ZXDB, RCOR2, CTDSP1, ZNF558, THRB, UBE2D3, POU4F1, HDAC2, ZFP69B, KDM3B, CPHXL2, ZFP90, BMPR2, LRP5, HOXB7, FNIP2, TCF7L1, TFCP2L1, HEY1, MEIS3P2, WASL, PTOV1,
TAF9B, INSM1, ID3, PER3, ZFP69, DUX4L2, IRF6, ZNF469, JADE3, HOXC4, GBX2, ENG, PPARG, ZBTB3, IRF2BP1, DDRGK1, ZNF559, MAFK, HOXC8, APEX1, NFIC, POU3F2, CBX3, ATRX, AHR,
TNFSF11, JAG1, SUPT4H1, ZXDA, PBX2P1, HOXB2, ZNF500, JMY, IL33, ZNF397, MAF, DUX5, MAGED1, ZBTB18, KDM1B, BEND3, CREB3L2, HMX2, TAF5L, ETV2, ZIC2, RRP1B, POU4F3, FOS, SPEN,
CHD1, ZNF667, MED17, EVX2, DMTF1, RNF14, SOX3, DOT1L, SP2, EN2, SMARCB1, NCOA7, FOXD3, EGR4, TP53BP1, PURA, ZNF684, TFEC, SAFB, GLMP, TBX22, TAF12, ZNF408, ANKRD23, POU4F2,
NOC2L, NFIL3, ARID4B, RFX8, TCF3, ZNF433, HIC2, PHF1, APBB1, ZNF436, E4F1, HEYL, NR4A2, SALL2, CUX1, FOXM1, MEIS3P1, JAZF1, FOXD4L6, HES6, TFAP2B, SSBP3, ZNF865, EPC1, PCGF2,
ZNF10, ZNF746, HDAC8, FOXA2, TFEB, BARX2, ARRB1, NKRF, RCOR3, PKNOX2, ETV1, OLIG3, ZNF599, JDP2, DDIT3, FOXO3, FOXD4L1, ADNP, DBX1, BCORL1, ARID3C, POU6F2, NKX3-2, FLYWCH1, SGF29,
TLX2, ID1, TRIM27, SMAD4, PTH, CC2D1B, MED8, FUS, IRX5, GAL, DCAF1, LITAF, ASCL1, ZNF281, NCOR1, NOP53, PASD1, DPRX, ZNF343, MED26, DLX5, USF1, ATN1, OTX1, MAMSTR,
ZNF263, MYF6, LIN37, LOC101927685, RIPPLY3, HOXD4, GTF2I, INHBA, ZNF639, IRX6, SS18, ATF5, ARNT, RXRB, FSTL3, MED7, IL17A, MYB, DCAF6, WNT5A, KDM2A, HJV, ZNF44, TAF6, TGIF2LX,
E2F1, MAGEA10, HINFP, SIX3, TBL1Y, ZNF589, BICRA, FOXC2, RAD21, MAGEA1, HOXA3, SMARCC2, SIX6, ATM, ZNF510, ESRRB, ZNF709, TAF3, PRDM15, POU1F1, ZNF425, SALL1, SAFB2, TP53, ZNF442,
SIM2, RUNX3, MAGEB6B, SMARCA5, SFPQ, NCOA5, RHOXF1, ZNF587B, PDE2A, DICER1, MIER3, SOS1, TLR9, NME2, ZNF683, MXD1, EBF2, GSC, SPIB, LOXL2, LMO3, ZNF541, MYT1L, ZMIZ1, EDN1,
ZKSCAN1, ZNF846, PARP9, BCL11B, ANKRD1, IRF2BPL, CXXC5, CNBP, FLI1, MKX, CITED2, KDM1A, PATZ1, PURB, ELF3, SREBF1, TOX2, POU2F3, MAGEH1, RORA, IFI27, STING1, RORB, SIN3A, SCX,
HNF1B, SOX8, TAF5, KLF12, FOXP2, NFE2L2, ELF5, RFX1, MLX, SP8, TOX, NACC1, FOXA3, ZNF704, GATAD2A, TBXT, ZNF580, ZNF593, LIF, MEF2C, VPS72, PRDM2, CREG1, MAZ, EFCAB7,
THAP10, GATA3, CALCOCO1, NIPBL, CREBZF, CREB3L4, CDX4, DEK, MAFG, HOXC11, SAMD1, TADA3, SPI1, NUCKS1, PLAGL2, ZFPM1, DUX4L4, AHI1, KAT2A, ETV7, FOXP3, PAX1, TWIST2, FGFR2, ZBTB42,
ARID3A, ZNF362, RXRG, TMEM98, FAM220A, HELZ2, IRX3, NFATC4, ZFP37, TFAP2D, ZNF350, CAMTA2, ZNF853, CCNT1, DKK1, ETS2, FOXE3, SIRT2, MBD3L5, DUX4L5, TNF, VSX2, SOX2, MELTF, GLI1,
MIER2, MDFI, ZEB1, SMARCA1, BBS7, NCOR2, DMRTA2, NOTCH4, EZH2, KLF11, WDR5, SNCA, JADE1, GCM2, AEBP2, NLRP3, RXRA, HOXC10, HOXB9, ZNF449, HCLS1, ZSCAN5C, MYBL2, RFX4, PKD2,
PROX2, ZSCAN16, GABPB1, ZNF19, ZFX, GADD45A, ONECUT1, MAFF, DNMT3A, NFIA, ZNF653, PIAS2, ZNF292, LINC-PINT, RELB, SKAP1, NR2C1, CREBBP, SCRT1, CHUK, LYL1, ZNF705G, MAP2K5, EGR2, PAGR1,
TAF1, ZNF175, HOXD9, TFDP2, TNIP1, ZNF675, SOX17, HNF4A, ZNF101, IKZF1, SATB2, CNOT1, ZNF485, ZNF212, ZNF296, PRKAR1A, ZBED2, LHX4, ZNF236, DUX4L9, TAF6L, ZNF496, ZNF608, PRDM14, ETV3,
WNT2, HGF, EN1, HHEX, SOX9, FGF2, ZNF835, ELK4, DLX6, HMX3, ZNF444, ATOH7, ZNF711, RNF40, CSF3, TCF7, NCOA2, FOSL1, ZNF18, VGLL3, ARHGEF2, ZFP2, F2RL1, WWTR1, HIF3A,
WIZ, MYBBP1A, MTA3, GTF2IRD1, CDH13, FOXI1, RIPK1, PAX6, KTI12, ZBTB5, CPEB3, PSEN1, ZSCAN18, DUX3, NR1H4, CBX5, HOXA7, HDAC3, SSBP4, BIN1, CCNL2, BBX, CSRNP3, NFE2L1, NFAT5,
HDAC5, IER5, SMARCA2, NFYC, TCERG1, ZGPAT, CCNC, ASCL5, TCFL5, TBL1X, CDC73, ZNF141, GSX1, ZSCAN12, ESR2, ITGA6, RTF1, EZR, TFDP3, CTCFL, TBX3, HOXD8, MAPK14, HOXD1, ZFP42,
LOC729458, NKX2-3, OTX2, PAX4, IER2, TBX5, ZNF254, SNAI2, ZNF69, SF3B1, ZBTB7B, BCL3, FBP1, PRKCB, SOX12, FAM220BP, CEBPA, PHF20, ZNF431, TET2, BRD4, EBF1, IL11, PFKM, ASXL1,
NAMPT, DMRT1, NR5A2, MED27, USF3, ZNF57, AGRN, CRX, OVOL3, ZNF625, ZBTB22, BHLHE40, POU2F1, HES7, ZNF300, NOBOX, MAGEA11, POMC, TFE3, FOXP1, HELT, ATP2B4, VGLL1, ZMYND8, CRY1,
ZNF799, EOMES, MC1R, HOPX, ESX1, PAX3, STAT2, ZNF248, YEATS4, SOX14, GATA1, CNOT2, MYSM1, HMGB1P1, ZNF174, MRTFA, DPF1, WWC1, SP110, OSR2, EVX1, MAGEB3, CHCHD2P9, HOXB6, IKZF4,
ZNF287, ZNF567, MLLT10, SMARCD1, CBX8, HIC1, MAGEA13P, EBF4, SRY, ZNF821, NFKBIA, PF4, MMP12, CITED1, GPS2, E2F3, XRCC6, SOHLH2, ETV5, YBX1, MECOM, ZNF140, PRRX1, ELP2, NCK1,
ZBTB25, TAF9, ACVR2A, CUX2, ZNF354A, THAP5, DUSP22, KDM3A, CDK7, ZBTB24, NR2E1, BRPF3, HSF5, ZNF597, CRLF3, FNIP1, MAGEB18, TADA2A, BAZ2B, MAGEC3, ATOH1, ZNF823, MXD3, IRX2, RUVBL1,
ZNF76, ZNF791, HOXA4, MAGEC2, STAT1, HOXC6, ZBTB1, HAX1, ACTR3, ZNF620, ATMIN, HEXIM2, SCRT2, CKAP2, CEBPE, BACH1, FASLG, NKX2-4, ABRA, ATF3, HBP1, VEGFA, MAGED2, APP, MEOX2,
MYH2, EHMT2, ZNF276, ZBTB37, MAPK7, TXK, SRF, MED31, ZNF224, DACT1, NKX2-6, PARP1, NPAS1, NFKB1, ATAD2B, SOX11, KANSL3, FOXO1, BRD3, HDAC6, ZHX2, GLIS1, STAT5A, DGKQ, ETV6,
ZIC1, RHOXF2, ARID1B, MGAM, PRPF6, ZNF784, ING2, TEAD2, CAPRIN2, SUPT5H, MDM2, ZNF740, NFATC2, SSBP2, MYOD1, NFYA, RELA, RFX5, RIGI, TRAF6, SLTM, TET1, HOXC9, ZNF274, TAL1,
SMAD9, ZNF367, TEAD4, CEBPB, IRF1, PARP15, ZNF619, FOXN1, IKBKB, EGR1, HOXA11, PER1, ZBTB8B, S100A10, JMJD6, ZNF560, HMGA2, VRTN, AUTS2, BPTF, HOXB5, IFI16, BMP5, SP100, PAXBP1,
CBX1, MED6, ZBED4, ZBTB43, MYF5, SUDS3, LGALS13, TRO, ZNF575, BHLHE23, NKX3-1, MAVS, HSFY1, PHF12, ZSCAN5DP, THAP11, ZEB2, MCPH1, SMURF2, FHOD1, TAF1L, MYNN, PIAS1, MED23, PCGF1,
PARK7, TBR1, CRTC1, CDK9, MED14, HNRNPK, TMF1, GLI2, RARA, PBX3, BRWD1, PPP1R13L, CTBP2, SOD2, ZNF266, ZGLP1, PLK3, ZNF705B, ATF6, PIN1, METTL13, KDM4C, PLSCR1, CIAO1, TEF,
USF2, FOXK1, HSF1, RAX2, DVL3, RBAK, ZNF710, SP4, ALX4, DMRT2, SOX21, FOXI3, ZNF692, IL4I1, LMO7, SLA2, TFR2, ZSCAN5A, ZBED1, HNRNPU, KAT14, PKNOX1, ZBTB7C, RPL17, HIPK2,
DUX4L6, NIF3L1, MAD2L2, UBP1, PSMD10, DDX21, BRD1, FOXJ2, RFX3, HSFX1, POU2AF1, SUPT20HL1, SAP30L, ACTB, NPAS4, ZNF3, ARNT2, PRKDC, PCGF3, MEIOSIN, WT1, MLXIP, MSGN1, RREB1, CDC5L,
PURG, HOXD11, ZNF180, SUV39H1, ATAD2, CXCL10, PPARGC1B, PRKN, NKX6-3, ZNF697, ACVR2B, ZSCAN1, MED20, PTPRN, ZBTB16, SUPT20H, CCNK, GRHL1, NR1H2, PSG1, PRDM12, DLL1, TPRX1, TRPS1, PLA2G1B,
ZNF878, BCL9, HOXB3, HES1, SP140, NFE2, SMARCAL1, KLF3, ZFP36, TENM2, TLX1, ZKSCAN2, OVOL1, DMRTB1, ZNF75D, ZNF518B, ANXA4, HOXA6, SKOR2, IKZF5, ITGB1BP1, CHD6, ALX3, RNF10, RPS14,
FOXH1, NKAP, ZNF568, ZBTB9, ZNF396, GALR1, PRDM16, LRP6, NPAS3, HSF2, BCLAF3, YWHAZ, BMI1, EHF, ZNF707, NFE2L3, MXD4, FOXA1, SIX1, HDAC4, FEV, ELP4, MEIS2, COPS5, HOXD13,
CHP2, TFAP2C, POU5F2, PRDM10, AASS, LPIN3, DXO, ZNF778, MECP2, HESX1, TGFB3, ZNF398, DDX20, LIME1, MAGEA4, DAB2IP, PGR, NR5A1, ZNF217, OLIG1, ZBTB40, NR4A1, PTF1A, ATXN1, RNF2,
RCOR1, LDB1, CX3CL1, MED10, MYOCD, CYP27B1, MAGEA12, BMPR1B, MXI1, INO80, HOXD3, ZBTB4, FHL2, ZFPM2, FOXO6, CHD2, SNAI1, KDM2B, FGF1, TFAP4, CBX2, MAGEA3, ZNF395, PEX2, PBX1,
THRA, POU5F1, POU3F1, ZSCAN4, TCF4, ERCC6, NR2F2, ZFP57, NEUROG2, HR, USP9X, BCL6B, ARID5B, ZBTB49, ZNF671, MAGEB1, ZNF239, ZNF83, SSX1, AIRE, SPIC, ZNF410, IL4, DLL4, NFE4,
GSC2, HOMEZ, LHX6, TCF23, KLF4, SP6, BRD9, LEUTX, CREB3, GBX1, ARF4, UXT, RUNX2, STRA8, ZBTB33, RFX7, TOX3, ZNF205, SMAD7, ISX, FOXD1, NRL, NKX2-5, FOXD2, PKD1,
MYDGF, BCL7B, RBM14, BEX1, ZNF749, FOXD4L3, UBE2V1, ZNF621, MAGEB17, NLRC5, CALR, LHX5, ZKSCAN8, ONECUT3, AKIRIN2, ZBTB2, SMYD2, ZNF660, TMPRSS6, PSMC5, SEMA4D, LPIN2, TCF20, CTBP1, SEM1,
LRRFIP1, ORC2, ID4, ZNF700, ZNF829, NR1H3, ZBTB48, SOX15, ABHD14B, SREBF2, BSX, ATF2, DLG1, NKX1-1, MYC, ZNF124, HES2, DDX5, FOXI2, AGO1, NCOA3, AKAP8L, RNF20, TRIM33, IGF2,
TFDP1, JUNB, MED12, NR4A3, IMPACT, MTA1, SIRT6, NOD2, DLX3, MTDH, MED4, LARP7, SOX10, ATF6B, POU5F1B, ZSCAN20, BCAS3, ZNF316, PITX2, MAFB, NR3C2, SMAD5, ZNF529, RUNX1, ELOA,
EID1, CYP1A1, RHOXF2B, ZIC5, MZF1, ZNF394, HDAC10, GREM1, TIAL1, AKNA, MEF2D, MNAT1, KLF5, RBMX, ZSCAN5B, PRKD2, NPAS2, MED1, PHF8, ZNF337, WFS1, SIRT7, OVOL2, DDX3X, HOXD10,
EPC2, SUPT3H, MAGEL2, TOX4, HRAS, GATA2, ASXL3, SOX5, OTUD7B, ZXDC, SKI, ZNF497, CEBPD, ZNF771, LEF1, FERD3L, MED9, NR0B2, DVL1, MCM2, NEUROG1, RPL10, CTR9, BRD2, TFAP2A,
ZNF487, BCL7A, GRHL2, AATF, KLF7, TARBP1, TCF24, IRF4, ZNF24, TP73, ZNF77, FOXG1, MED13, SMAD2, PHIP, RIPPLY1, MEIS1, KLF10, RORC, NANOG, ZNF14, TADA2B, ESRRG, E2F5, BRMS1,
PRKRA, BHLHA9, BARX1, HTATSF1, KDM6B, TFAP2E, MRTFB, ZBTB47, PKN1, SBNO2, LEFTY1, MAML3, BMAL2, ZNF491, SNF8, ZNF136, DUXB, MAGEC1, TCP10L, ACVR1, ZNF875, N4BP2L2, IRF2, BATF, HDAC1,
HOXB1, DAB2, ZNF219, TCF12, WNT7A, FST, RBBP7, EPOP, ELF2, FUBP3, SP140L, ELANE, ISL2, GCM1, FIGLA, KLF1, ZBTB21, UBE2D1, MLXIPL, KLF2, TLE6, FZD5, EPO, PHOX2B, ETS1,
ZBTB12, HAVCR2, RBPJ, TNIP2, APBB2, RFX2, NUFIP1, XBP1, RB1, MNT, CCDC62, LOC101928917, ZFHX2, SIX5, RGMA, JUND, CAV1, HDAC9, GTF2A2, KLF16, EPCAM, BATF2, FOXB2, POU6F1, CLOCK,
DLX1, MBD2, ZNF705EP, GATA6, LHX2, BICRAL, USP22, DMBX1, PPP3CB, CGGBP1, PLAGL1, TAL2, ZHX1, ZNF169, CEBPG, FOSB, NHLH2, ARID3B, LOC122539214, SMARCE1, SPACDR, MYOG, OLIG2, TLR2, ELL3,
GDNF, MAX, TGIF1, PPM1D, HYAL2, RBBP4, MACC1, ZSCAN23, HCFC2, HEY2, CSRNP1, NR1D1, ZIC3, ANXA2, ZKSCAN4, PEG3, PIK3R2, ZZZ3, HMGB3, FOXO4, SDR16C5, DCN, RPS6KA5, PCBP1, TAF4,
BRCA1, KLF9, NRIP1, TCEA1, YAP1, GABPA, ACTL6A, SOX13, TRIB3, ZNF674, DPF2, NCOA1, ACVRL1, ZNF763, REST, EGR3, GATA4, WNT3A, OGT, ZBTB8A, HOXA5, ZNF275, SOX18, ZNF8, GLI3,
ZNF844, CRTC2, EP300, LMO1, ZIC4, ZNF517, COPS2, TAF2, ZNF883, CDX1, RPS6KA4, MEN1, LMO2, TBX4, TAF7, MAGEF1, FADD, MKRN2, SLC9A1, BAZ1A, SMAD3, IKZF2, SAP30, MED12L, CBX4,
ZNF525, ZNF563, RPS6KA3, LOC105378952, HOXC13, ENY2, BHLHE41, MYOZ1, WWC2, FOXB1, ADIRF, SDCBP, PBX4, ZSCAN21, STAT6, PTMS, PPRC1, EED, CREM, BCOR, FOXP4, SARS1, MAGEB10, AKR1B1, HMGA1,
GET1, FOXS1, ZNF652, TBX6

Gene list: regulation of transcription by RNA polymerase II
Any process that modulates the frequency, rate or extent of transcription from an RNA polymerase II promoter. (Gene Ontology, GO_0006357)
Link: http://amigo.geneontology.org/amigo/term/GO_0006357
